GO term: negative regulation of male gonad development
Species: Homo sapiens
Database: Gene Ontology annotations
Description: Any process that stops, prevents, or reduces the frequency, rate or extent of male gonad development.
Identifier: GO:2000019
Synonyms: negative regulation of testicular development; negative regulation of testis development
Parent terms: is a negative regulation of gonad development; is a regulation of male gonad development
Regulates: negatively regulates male gonad development
Aspect: biological process
Evidence codes: IMP mutant phenotype

Genes annotated directly (1):
- WNT4 (Wnt family member 4): involved in, IMP PMID:11283799
